Cell type: Circulating fetal cell, Blood
Species: Homo sapiens
Database: CellMarker 2.0
Papers: Identification of circulating fetal cell markers by microarray analysis. Prenatal diagnosis 2012 (PMID 22570279) | Characterization of fetal cells from the maternal circulation by microarray gene expression analysis--could the extravillous trophoblasts be a target for future cell-based non-invasive prenatal diagnosis?. Fetal diagnosis and therapy 2013 (PMID 24217417)
Tissue: Blood
Condition: normal

Marker genes (41):
- ACTB (actin beta): experiment (PMID 24217417)
- ATF4 (activating transcription factor 4): experiment (PMID 24217417)
- CD33 (CD33 molecule): experiment (PMID 24217417)
- CD68 (CD68 molecule): experiment (PMID 24217417)
- CD9 (CD9 molecule): experiment (PMID 24217417)
- CDC42_1: experiment (PMID 24217417)
- CLDN6 (claudin 6): experiment (PMID 22570279, 24217417)
- COL1A2 (collagen type I alpha 2 chain): experiment (PMID 24217417)
- CRABP1 (cellular retinoic acid binding protein 1): experiment (PMID 24217417)
- CRIP1 (cysteine rich protein 1): experiment (PMID 24217417)
- CRYL1 (crystallin lambda 1): experiment (PMID 24217417)
- CTNNB1 (catenin beta 1): experiment (PMID 24217417)
- DLX5 (distal-less homeobox 5): experiment (PMID 24217417)
- EN1 (engrailed homeobox 1): experiment (PMID 24217417)
- F11R (F11 receptor): experiment (PMID 24217417)
- F3 (coagulation factor III, tissue factor): experiment (PMID 22570279)
- FIGD: experiment (PMID 24217417)
- FOXA2 (forkhead box A2): experiment (PMID 24217417)
- GATA5 (GATA binding protein 5): experiment (PMID 24217417)
- HAMP (hepcidin antimicrobial peptide): experiment (PMID 24217417)
- HMGA1 (high mobility group AT-hook 1): experiment (PMID 24217417)
- IL7R (interleukin 7 receptor): experiment (PMID 24217417)
- JUN (Jun proto-oncogene, AP-1 transcription factor subunit): experiment (PMID 24217417)
- JUNB (JunB proto-oncogene, AP-1 transcription factor subunit): experiment (PMID 24217417)
- KCNQ4 (potassium voltage-gated channel subfamily Q member 4): experiment (PMID 22570279, 24217417)
- MCAM (melanoma cell adhesion molecule): experiment (PMID 22570279, 24217417)
- MMP14 (matrix metallopeptidase 14): experiment (PMID 22570279)
- MMP9 (matrix metallopeptidase 9): experiment (PMID 24217417)
- NCAM1 (neural cell adhesion molecule 1): experiment (PMID 24217417)
- OLIG2 (oligodendrocyte transcription factor 2): experiment (PMID 24217417)
- PBLD (phenazine biosynthesis like protein domain containing): experiment (PMID 24217417)
- PDGFC (platelet derived growth factor C): experiment (PMID 24217417)
- PF4 (platelet factor 4): experiment (PMID 24217417)
- PUM2 (pumilio RNA binding family member 2): experiment (PMID 24217417)
- SELE (selectin E): experiment (PMID 24217417)
- SELPLG (selectin P ligand): experiment (PMID 24217417)
- SMAD3 (SMAD family member 3): experiment (PMID 24217417)
- SMC3 (structural maintenance of chromosomes 3): experiment (PMID 24217417)
- SOX13 (SRY-box transcription factor 13): experiment (PMID 24217417)
- TCF3 (transcription factor 3): experiment (PMID 24217417)
- TNC (tenascin C): experiment (PMID 24217417)
